microRNA set: NPAT
Species: Homo sapiens
Database: miEAA, TransmiR Transcription factors precursor

microRNAs (23):
hsa-mir-6514, hsa-mir-6766, hsa-mir-1539, hsa-mir-4779, hsa-mir-7109, hsa-mir-639, hsa-mir-4639, hsa-mir-6770-3, hsa-mir-5087, hsa-mir-616, hsa-mir-499a, hsa-mir-26a-2, hsa-mir-6755, hsa-mir-4771-2, hsa-mir-4485, hsa-mir-4666a, hsa-mir-6840, hsa-mir-12136, hsa-mir-4651, hsa-mir-3913-1, hsa-mir-3180-3, hsa-mir-4638, hsa-mir-3143
